Organism: Homo sapiens
Source: Enrichr library DisGeNET
Set type: genes associated with a disease
Resource: https://www.disgenet.org

Genes (9):
- MECOM (MDS1 and EVI1 complex locus)
- CCR7 (C-C motif chemokine receptor 7)
- CD34 (CD34 molecule)
- CSF1R (colony stimulating factor 1 receptor)
- ADA (adenosine deaminase)
- DICER1 (dicer 1, ribonuclease III)
- GATA1 (GATA binding protein 1)
- EPO (erythropoietin)
- TFRC (transferrin receptor)

Set: Bone marrow myeloid dysplasia
